Blepharoptosis
Homo sapiens, Harmonizome dataset DisGeNET Gene-Disease Associations

Link: https://www.disgenet.org/browser/0/1/0/C0005745
Set type: disease
Association: gene-disease associations curated from genetic association studies
Measurement: genetic association by data aggregation from genome-wide association and other genetic association studies

Genes (583):
FAT4, CACNA1A, FZD2, GP1BB, ZMYND11, NXN, FGF17, FANCD2, INS, ARVCF, PRR12, SPRED1, CHRNE, NDUFB9, AIP, MED25, RNASEH2A, KRT14, HS6ST1, ABCC8, GFER, CPLANE1, PLEC, MTFMT, IGHMBP2,
ANKLE2, MYH8, ERF, ADRA1D, INPP5E, B3GLCT, HOXB1, NSD2, TAB2, CDC42, TMEM67, NPHP1, TMEM126B, HNRNPK, TMEM237, PAX6, MT-CO2, KRT5, CHD4, AP3B2, FGFR2, MUSK, SLC52A3, RNASEH1, SPECC1L,
NDUFA10, COX20, NDUFA13, BPTF, EFEMP2, DLAT, HPGD, COX14, ARID1A, NUS1, SNAI2, KIF11, MYL2, PIBF1, LMOD3, DVL3, EDN1, ALG2, EP300, GLE1, COXFA4, ALDOA, SDHA, TPM2, TFAP2B,
GABRG2, LIG4, LRP4, UTP23, NARS2, FGF12, CHRNA1, YWHAG, PEX19, SC5D, GRIN2D, SYT2, MRPS34, BIN1, AKT1, CEP120, DHCR7, ECHS1, PARS2, IER3IP1, MYPN, RNASEH2B, PIGQ, RAP1A, CCDC47,
CEP290, CEP104, CC2D2A, PACS1, FGD1, ACTA1, KDM6A, SOX10, COLEC10, REV3L, RAD51, MEFV, VAMP1, PLXND1, CHMP1B, SLCO2A1, ECEL1, OMG, ZC4H2, FOXC2, KCNB1, KATNIP, RAD21, KBTBD13, SMARCB1,
RAD51C, EIF3K, NDUFAF2, NALCN, NDUFS8, HDAC8, LIPT1, FLI1, KLHL7, NGLY1, ZEB2, BRCA1, PROKR2, CBL, TWIST1, MAP2K2, RFWD3, SLC12A6, NDUFB10, XRCC2, MT-CO3, IGF1, KAT6A, DMD, NRAS,
UFD1, TPM3, SQSTM1, TBX1, B9D2, ARTN, ANOS1, LMX1B, MAP2K1, CDK13, PIK3R2, AUTS2, MYO9A, NSMF, GMPPB, MCM5, SGPL1, KANSL1, BCOR, PTS, FANCE, MEN1, NDUFA12, FGFRL1, SLC3A1,
WNT5A, MED13L, RSPRY1, FDX2, MYO18B, KIFBP, NUBPL, PHOX2A, HACD1, DNM2, NDUFAF6, RBM19, PEX2, CTBP1, SIX2, NDUFAF5, CFL2, COL13A1, MYF5, LONP1, MYH7, TRAF7, CDH23, SLC13A5, DARS2,
UBA5, COLEC11, KMT2D, MTMR14, MT-ND6, CHD7, ATRX, KDM5B, TBCK, MAOA, CPLX1, SMC3, SYNJ1, SOS2, SEPTIN9, NF1, SOST, KIF7, BRAF, SYNE1, MT-ND1, TCOF1, PEX26, KISS1R, KMT2A,
NIPBL, KITLG, SHANK3, PEX12, FEZF1, TARDBP, MAF, GRM1, SMARCA4, SEMA3A, NDUFB3, PIEZO2, PLCB4, HCN1, TOP3A, TFAP2A, GCK, NDUFS4, BRIP1, COX6B1, TGIF1, FUS, DIS3L2, FGFR3, TMEM138,
PEX11B, TLK2, SLC16A2, AHI1, CEP41, ADAR, ARID2, ZNF423, MICU1, NDUFS6, TRAK1, ITGA7, SYNGAP1, ROR2, BCS1L, ARMC9, MT-ND4, UNC80, NDUFA2, MT-CO1, FLRT3, SLC25A4, DDC, FBLN5, TREX1,
SALL4, STXBP1, CHRNB1, PUF60, DCC, WWOX, NDUFS3, SLC6A8, UBE3B, ARHGEF2, RAF1, YAP1, EDNRB, PEX3, COMT, KIF21A, NDUFA11, SEMA3E, VCP, SKI, GABRB2, RREB1, GRIA3, FANCG, CNKSR2,
TUBB6, ACSL3, PDGFRB, COL25A1, EED, TACO1, TMEM216, PREPL, SDHAF1, COA8, NSUN2, ADNP, FOXRED1, SLC1A2, EMD, IREB2, SLC17A5, BDNF, SLC30A9, KLHL41, NDUFB11, ATP6V1A, NOP56, HESX1, MASP1,
DVL1, PEX7, SDHD, ARV1, PEPD, APC, ALX3, MYMK, ANO10, MTM1, FBXL3, ANKRD11, FGF8, LMNA, NELFA, FBN1, KIAA0586, TWNK, SAMHD1, TIMMDC1, NDUFS7, ZSWIM6, SPRY4, GPC4, KCNA2,
PEX1, PEX14, TBC1D20, COX15, NDUFS2, SCN3A, DOK7, LGI4, ALX1, DGUOK, FANCF, MBD5, PSMD12, CSPP1, CYFIP2, HIRA, ZNF462, PEX5, PHYH, TENM3, TYMP, CHCHD10, ERCC4, ACTG1, KCNJ11,
SETD5, CHRNG, BRCA2, PTPN11, LETM1, PAX3, RRM2B, COLQ, TH, PABPN1, EARS2, TMEM231, MRAS, SLC18A3, HSPG2, NAA10, MGME1, MED12, FANCM, DNM1L, MECP2, C1QBP, OPA1, TCTN2, HYLS1,
SLC18A2, PPP3CA, RB1, UBE2T, WFS1, NDUFV1, MT-ND3, SOX11, MTRFR, PTEN, PROK2, COQ2, CNTNAP1, SLC6A9, FANCB, RAP1B, STAMBP, RYR1, NDUFAF4, ACTL6B, SOX4, SPR, COX8A, FARS2, SYNE2,
NDUFS1, GNAI3, PEX10, DPF2, WDR11, HMGB3, NDUFAF1, COL3A1, GLI3, GPRASP2, SF3B4, SMC1A, WDR73, SLC19A3, WNT1, DNA2, QRICH1, ADSS1, TP63, PUM1, FANCI, POLG, PEX6, SURF1, TTN,
DCHS1, SEC24C, SLC5A7, FOXL2, NDUFA9, SEPSECS, CSNK2A1, NDUFV2, POLG2, MT-ND2, AGRN, NDUFA6, KRAS, TCF20, FANCC, SUCLA2, HRAS, FASTKD2, HUWE1, AK9, TMEM107, DPAGT1, CREBBP, COL2A1, DBH,
COX10, PEX13, YARS2, MYF6, RAB3GAP1, FGFR1, AFG3L2, ITCH, EEF1A2, PRL, SELENON, CHRND, PTPN22, SCO2, CCDC141, SETBP1, FLNA, NTRK2, RASA2, MAP3K20, SOS1, SMAD4, TCTN1, PAX7, IL17RD,
SCN8A, DHDDS, B9D1, ABHD5, CHAT, RRAS, MITF, GFPT1, MPV17, NHS, SZT2, PALB2, ARID1B, TACR3, A2ML1, ACTB, PDX1, NDUFA1, FHL1, TBK1, CLTC, RNASEH2C, NEB, MAD2L2, SCO1,
DUSP6, PDHA1, MYH3, MKS1, SLC52A2, JMJD1C, PHF6, TK2, SLX4, PET100, ALG14, KAT6B, UBA1, ADPRS, LRP12, SNAP25, SMARCC2, ARL3, IDS, IFIH1, FANCA, SMARCE1, TUBB3, TMEM43, CACNA1B,
ATXN3, FOXE3, MARK3, PIK3CB, RAPSN, MT-ND5, STAC3, DNM1, ZIC4, FANCL, ZFHX4, SLC25A1, PIGL, IARS2, EBP, RIT1, ZBTB20, LZTR1, PEX16, NOTCH3, CHN1, RPGRIP1L, KIF5A, AARS1, C9orf72,
WT1, SCN4A, MAFB, NDUFAF3, ARL13B, ASXL2, NECAP1, BRPF1
